Organism: Caenorhabditis elegans
Source: Gene Ontology annotations
Aspect: molecular function
Evidence codes: IBA biological aspect of ancestor; IDA direct assay; IEA electronic annotation

Genes annotated directly (2):
- png-1 (Peptide-N(4)-(N-acetyl-beta-glucosaminyl)asparagine amidase): enables, IDA PMID:17522090
- txdc-17 (Thioredoxin domain-containing protein 17): enables, IEA; IBA

Genes annotated directly: enables, IEA (8):
- C30H6.8
- C32D5.8
- F17B5.1
- nxnr-1
- R05H5.3
- T05F1.11
- T28A11.13
- trx-3

Further genes annotated to more specific terms (4):
- selt-1.1 (Thioredoxin reductase-like selenoprotein T homolog selt-1.1)
- selt-1.2 (Thioredoxin reductase-like selenoprotein T homolog selt-1.2)
- trxr-1
- trxr-2

GO term: protein-disulfide reductase [NAD(P)H] activity
Catalysis of the reaction: protein-dithiol + NAD(P)+ = protein-disulfide + NAD(P)H + H+.
Identifier: GO:0047134
Synonyms: protein disulfide reductase (NAD(P)H) activity; protein-disulfide reductase (NAD(P)) activity
Parent terms: is a protein-disulfide reductase activity; is a oxidoreductase activity, acting on a sulfur group of donors, NAD(P) as acceptor
Child terms with annotated genes: thioredoxin-disulfide reductase (NADPH) activity (4)
